GO term: D-xylose 1-dehydrogenase (NADP+) activity
Species: Xenopus laevis
Database: Gene Ontology annotations
Description: Catalysis of the reaction: D-xylose + NADP+ = D-xylono-1,5-lactone + H+ + NADPH.
Identifier: GO:0047837
Parent terms: is a oxidoreductase activity, acting on the CH-OH group of donors, NAD or NADP as acceptor
Aspect: molecular function
Evidence codes: IEA electronic annotation

Genes annotated directly (1):
- dhdl.L (trans-1,2-dihydrobenzene-1,2-diol dehydrogenase like L homeolog): enables, IEA
